# protein K48-linked deubiquitination

Organism: Homo sapiens
Source: Harmonizome dataset GO Biological Process Annotations 2023
Set type: biological process
Association: gene-biological process associations from curated gene annotations
Measurement: association by literature curation

A protein deubiquitination process in which a K48-linked ubiquitin chain, i.e. a polymer of ubiquitin formed by linkages between lysine residues at position 48 of the ubiquitin monomers, is removed from a protein. (Gene Ontology, GO_0071108)

Genes (25):
OTUD7B, USP20, USP25, OTUB2, USP50, RNF2, YOD1, USP5, MINDY2, TNFAIP3, USP27X, OTUD5, ATXN3, OTUD3, OTUD7A, USP34, USP29, USP37, OTUD4, USP17L2, USP33, USP8, MINDY1, VCPIP1, OTUB1

Link: http://amigo.geneontology.org/amigo/term/GO_0071108
